Organism: Homo sapiens
Source: DISEASES (Jensen lab), knowledge channel; confidence from 1 to 5

Genes annotated directly (1):
- ECM1 (extracellular matrix protein 1): confidence 5, MedlinePlus

Term: lipoid proteinosis
An autosomal recessive disorder characterized by glassy degenerative thickening (hyalinosis) of SKIN; MUCOSA; and certain VISCERA. This disorder is caused by mutation in the extracellular matrix protein 1 gene (ECM1). Clinical features include hoarseness and skin eruption due to widespread deposition of HYALIN.
Identifier: DOID:14498
Synonyms: hyalinosis cutis et mucosae; lipid proteinosis; lipoidproteinosis; Lipoid Proteinosis of Urbach and Wiethe; lipoproteinosis; Urbach-Wiethe disease
Parent terms: is a lipid metabolism disorder; is a Genetic Skin Diseases; is a Hoarseness
